# Regulatory T (Treg) cell, Stomach, Gastric cancer

Organism: Homo sapiens
Source: CellMarker 2.0
Tissue: Stomach
Condition: Gastric cancer

Marker genes (13):
- CD2 (CD2 molecule): experiment (PMID 32685004)
- CD27 (CD27 molecule): experiment (PMID 32685004)
- CD3D (CD3 delta subunit of T-cell receptor complex): experiment (PMID 32685004)
- CD3E (CD3 epsilon subunit of T-cell receptor complex): experiment (PMID 32685004)
- CD3G (CD3 gamma subunit of T-cell receptor complex): experiment (PMID 32685004)
- CTLA4 (cytotoxic T-lymphocyte associated protein 4): experiment (PMID 32685004)
- ICA1 (islet cell autoantigen 1): experiment (PMID 32685004)
- IL2RA (interleukin 2 receptor subunit alpha): experiment (PMID 32685004)
- PDCD1 (programmed cell death 1): experiment (PMID 32685004)
- RNF19A (ring finger protein 19A, RBR E3 ubiquitin protein ligase): experiment (PMID 32685004)
- SIRPG (signal regulatory protein gamma): experiment (PMID 32685004)
- TIGIT (T cell immunoreceptor with Ig and ITIM domains): experiment (PMID 32685004)
- TNFRSF1B (TNF receptor superfamily member 1B): experiment (PMID 32685004)

Papers: Nuclear MYH9-induced CTNNB1 transcription, targeted by staurosporin, promotes gastric cancer cell anoikis resistance and metastasis. Theranostics 2020 (PMID 32685004)
